familial febrile seizures 11
Homo sapiens, Alliance of Genome Resources disease annotations

A familial febrile seizures that has material basis in homozygous mutation in the CPA6 gene on chromosome 8p13.2.

Identifier: DOID:0111308
Synonyms: familial febrile convulsions 11; FEB11
Parent terms: is a familial febrile seizures
Evidence codes: IAGP association of genotype and phenotype

Associated genes (1):
- CPA6 (carboxypeptidase A6): implicated, IAGP
